Organism: Drosophila melanogaster
Source: FlyEnrichr library GO Biological Process 2018
Set type: genes annotated to a Gene Ontology biological process

Genes (29):
Rac1 Mekk1 step bnl bora Ask1 msn Atg13 mbt hppy hep lic Slik btl Tao Pak Pak3 Gadd45 hpo Stlk Dsor1 Rab3-GEF Atg17 Mkk4 GckIII
ato Alk CG41520 fray

Gene list: activation of protein kinase activity (GO:0032147)
